# MIER3 human tf ARCHS4 coexpression

Organism: Homo sapiens
Source: Enrichr library ARCHS4 TFs Coexp
Set type: genes whose expression correlates most with the named gene across public RNA-seq samples
Resource: http://amp.pharm.mssm.edu/archs4

Genes (299):
NEMP1, CEP57L1, CDH17, HNRNPU, NUFIP2, TCF12, DIP2B, ASPM, RP5-1173I20.1, DSC2, NSD1, SINHCAF, OPA1, ZBED8L, HAPSTR1, CCDC117, THAP8, CERS6, UGT2A3, TRIM31, DSG2, TM9SF3, TSPAN8, ZDHHC20, SLC25A24,
USH1C, FRS2, FNDC3A, CLCN3, TNPO1, CTDSPL2, TJP3, YTHDF3, ARL5B, SOWAHB, MAPK6, CDX1, RLIM, TASOR2, NCAPG, GNA13, BNIP3P40, ENTPD5, CDC37L1, LRRC19, COPS2, BUB1B, SNX25, USP1, NCKAP1,
POF1B, GPA33, PSME4, NXPE4, CANX, ARL14, ACOX1, IHH, SFPQ, PLEKHG6, DHX15, NAA50, MISP, XRCC5, SMARCA5, ZNF24, KIF5B, RRN3, RALGAPA1, USP7, PTPRH, PDPN, LGALS4, EIF3A, TJP1,
GUCY2C, TMEM54, KIF11, FUBP1, LYSMD3, CLCA4, FUT3, FEM1B, ARHGAP12, PIGR, ADGRG7, NRAS, GTF2IP4, CDX2, DEK, ABHD17C, CCNC, BMP2KL, AFF4, ARHGAP42, EPCAM, VN1R87P, PLEKHF2, SMC4, RP3-391O22.1,
CD2AP, EIF4B, NEO1, ZNF680, OLA1, ZFR, MAGEC3, BOD1L1, CDK8, CDYL, TOMM70, PPP4R2, CUL5, FAM135A, CTNNB1, RBAK, VPS13A, NXPE2, RP11-119H12.4, CEACAM1, ATP8B1, SHROOM3, NR3C2, HECTD1, FMR1,
AHCTF1, UBR5, KDM5B, MSH6, QSER1, MYO1A, MUC2, IGLV8-61, ETF1, CSE1L, CCDC68, CLDN7, MAOA, SFMBT1, RAB5CP1, ZNF664, ERLEC1P1, TOPBP1, GEN1, IPMK, SELENOI, KCNK5, TMEM123, GOLGA4, MEP1A,
ZFP91, DMXL1, KDM1A, CSDE1, ITLN1, SLC26A3, RP11-167N4.4, CLTC, FRYL, PANK3, WAPL, TMEM238L, ZNF207, LRRC66, LMAN1, LYPD8, MUC13, SMARCAD1, TAOK1, SUCLG2, ZNF740, SLC9A2, CEACAM7, KIF15, ERBIN,
AQP8, PTAR1, ZKSCAN8, SLC9A3, SLC26A2, RPRD1A, EPS8L3, HEPH, EIF4EBP2, LRPPRC, WASL, CHP2, YES1, ZNF518A, HS2ST1, RP11-359H18.2, RYK, PPP6R3, HNF4A, MYO1D, DHX9, MS4A12, PPP1CC, ARFGEF2, SP3,
TNKS2, CMTM4, NUP58, HHLA2, RP11-259P15.4, GAS2L3, TOMM20, ZC3H12C, MLEC, ZG16, IPO7, SRSF1, SUPT16H, MATR3, LRRC31, ARFGEF1, AHCYL2, CSNK1G3, B3GALT5, PPP4R3A, ARFIP1, TMIGD1, EXOC5, SEPTIN14P2, CLCA1,
SDE2, SESN3, BEND4, MYO5B, G3BP2, SH3D19, STT3B, PDS5A, RBM12, RANBP2, UGT2B17, CLRN3, HSD11B2, GIPC2, YOD1, SEC24A, DESI2, CDH1, PHGR1, TMPO, FNTAP2, USO1, PRAMENP, CAPN5, CAND1,
KLF5, USP24, ISX, RP11-325P15.1, GPD2, KTN1, ATE1, FCGBP, NUP153, EXOC6B, TWF1, CNOT1, GCNT3, CEP192, SCAF8, EPB41L4B, RP11-598P20.3, MAN2A1, FABP1, ENAH, G3BP1, DDX3X, ABCD3, CEBPZ, GPBP1L1,
PLS1, AOC1, CAPRIN1, SLC17A4, SDCBP2, KRT20, ARHGAP11A, PRR15L, PRKCI, LGR4, NXPE1, RIF1, VIL1, ATXN1L, BIRC6, CTNND1, USP28, CCNG1, CGN, BPNT2, XPO1, DYRK2, CGGBP1, MED13
